cytosolic large ribosomal subunit (GO:0022625)
Caenorhabditis elegans, WormEnrichr library Coexpression Predicted GO Cellular Component 2018

Set type: genes predicted for the term from their co-expression with genes already linked to it

Genes (113):
- abcf-3 (ABC transporter domain-containing protein)
- act-5 (Actin)
- alkb-1 (Fe2OG dioxygenase domain-containing protein)
- asg-2 (putative ATP synthase subunit g 2, mitochondrial)
- bcat-1 (Branched-chain-amino-acid aminotransferase, cytosolic)
- C18B2.5 (G domain-containing protein)
- C53H9.2 (Large subunit GTPase 1 homolog)
- cct-7 (T-complex protein 1 subunit eta)
- cpz-2 (cathepsin X)
- cyc-2.1 (Cytochrome c 2.1)
- cyn-1 (Peptidyl-prolyl cis-trans isomerase 1)
- cyn-3 (Peptidyl-prolyl cis-trans isomerase 3)
- daf-31 (N-alpha-acetyltransferase daf-31)
- dap-3 (Small ribosomal subunit protein mS29)
- ech-7 (putative enoyl-CoA hydratase, mitochondrial)
- etfb-1 (Electron transfer flavoprotein subunit beta)
- haf-4 (ABC-type antigen peptide transporter)
- haf-9 (ABC-type antigen peptide transporter)
- K02D10.1 (Glycerol-3-phosphate phosphatase;Putative NipSnap protein K02D10.1)
- kat-1 (Acetyl-CoA acetyltransferase homolog, mitochondrial)
- lec-5 (Galectin)
- lon-1 (Protein lon-1;SCP domain-containing protein)
- mdh-1 (Malate dehydrogenase, cytoplasmic)
- mpk-2 (Mitogen-activated protein kinase)
- mrpl-22 (Large ribosomal subunit protein uL22m)
- mrpl-38 (Large ribosomal subunit protein mL38)
- mrps-12 (Small ribosomal subunit protein uS12m)
- ndab-1 (Acyl carrier protein)
- ndua-7 (NADH dehydrogenase)
- nduf-6 (putative NADH dehydrogenase)
- nduv-2 (putative NADH dehydrogenase)
- nlt-1 (Non-specific lipid-transfer protein-like 1)
- pyp-1 (Inorganic pyrophosphatase 1)
- R07E3.1 (Papain family cysteine protease;Pept_C1 domain-containing protein)
- R119.3 (DeHydrogenases, Short chain)
- R31.2 (ANK_REP_REGION domain-containing protein;Ubiquitin-like domain-containing protein)
- rack-1 (Small ribosomal subunit protein RACK1)
- romo-1 (Reactive oxygen species modulator 1)
- rpl-10a (Large ribosomal subunit protein uL1)
- rpl-10L (Large ribosomal subunit protein uL16)
- rpl-11.1 (Large ribosomal subunit protein uL5A)
- rpl-11.2 (Large ribosomal subunit protein uL5B)
- rpl-13 (Large ribosomal subunit protein eL13)
- rpl-13A (Large ribosomal subunit protein uL13)
- rpl-14 (Large ribosomal subunit protein eL14)
- rpl-15 (Large ribosomal subunit protein eL15)
- rpl-17 (Large ribosomal subunit protein uL22)
- rpl-18 (Large ribosomal subunit protein eL18)
- rpl-18A (Large ribosomal subunit protein eL20)
- rpl-19 (Large ribosomal subunit protein eL19)
- rpl-21 (Large ribosomal subunit protein eL21)
- rpl-22 (Large ribosomal subunit protein eL22)
- rpl-23 (Large ribosomal subunit protein uL14)
- rpl-23A.1 (Large ribosomal subunit protein uL23A)
- rpl-23A.2 (Large ribosomal subunit protein uL23B)
- rpl-24 (Large ribosomal subunit protein eL24)
- rpl-26 (Large ribosomal subunit protein uL24)
- rpl-27 (Large ribosomal subunit protein eL27)
- rpl-27A (Large ribosomal subunit protein uL15)
- rpl-28 (Large ribosomal subunit protein eL28)
- rpl-29 (60S ribosomal protein L29)
- rpl-3 (Large ribosomal subunit protein uL3)
- rpl-30 (Large ribosomal subunit protein eL30)
- rpl-31 (Large ribosomal subunit protein eL31)
- rpl-32 (60S ribosomal protein L32)
- rpl-34 (Large ribosomal subunit protein eL34)
- rpl-35 (Large ribosomal subunit protein uL29)
- rpl-36 (Large ribosomal subunit protein eL36)
- rpl-36A (Large ribosomal subunit protein eL42)
- rpl-37.2 (Large ribosomal subunit protein eL37)
- rpl-38 (Large ribosomal subunit protein eL38)
- rpl-4 (Large ribosomal subunit protein uL4)
- rpl-5 (Large ribosomal subunit protein uL18)
- rpl-6 (Large ribosomal subunit protein eL6)
- rpl-7 (Large ribosomal subunit protein uL30)
- rpl-7A (Large ribosomal subunit protein eL8)
- rpl-8 (Large ribosomal subunit protein uL2)
- rpl-9 (Large ribosomal subunit protein uL6)
- rplp-0 (Large ribosomal subunit protein uL10)
- rplp-1 (Large ribosomal subunit protein P1)
- rps-10 (Plectin/eS10 N-terminal domain-containing protein)
- rps-11 (Small ribosomal subunit protein uS17)
- rps-12 (Small ribosomal subunit protein eS12)
- rps-13 (Small ribosomal subunit protein uS15)
- rps-14 (Small ribosomal subunit protein uS11)
- rps-15 (Small ribosomal subunit protein uS19)
- rps-15A (Ribosomal Protein, Small subunit)
- rps-16 (Small ribosomal subunit protein uS9)
- rps-18 (Small ribosomal subunit protein uS13)
- rps-19 (Small ribosomal subunit protein eS19)
- rps-2 (Small ribosomal subunit protein uS5)
- rps-20 (Small ribosomal subunit protein uS10)
- rps-21 (Small ribosomal subunit protein eS21)
- rps-23 (Small ribosomal subunit protein uS12)
- rps-26 (Small ribosomal subunit protein eS26)
- rps-27 (Small ribosomal subunit protein eS27)
- rps-27A (Ubiquitin-like protein 1)
- rps-29 (Small ribosomal subunit protein uS14)
- rps-3 (Small ribosomal subunit protein uS3)
- rps-3A (Small ribosomal subunit protein eS1)
- rps-4 (Small ribosomal subunit protein eS4)
- rps-5 (Small ribosomal subunit protein uS7)
- rps-7 (Small ribosomal subunit protein eS7)
- rps-8 (Small ribosomal subunit protein eS8)
- rps-9 (Small ribosomal subunit protein uS4)
- rpsa-1 (Small ribosomal subunit protein uS2)
- taco-1 (Transcriptional regulatory protein)
- tba-4 (Tubulin alpha chain)
- timm-23 (Mitochondrial import inner membrane translocase subunit TIM23)
- tpi-1 (Triosephosphate isomerase)
- ubq-2 (Ubiquitin)
- Y53G8AR.8 (ATP synthase subunit s-like protein)
- zip-3 (Transcription factor zip-3)
